# nucleotide binding

Organism: Schizosaccharomyces pombe
Source: Gene Ontology annotations
Aspect: molecular function
Further genes annotated only to more specific terms: 554
Evidence codes: IEA electronic annotation

Binding to a nucleotide, any compound consisting of a nucleoside that is esterified with (ortho)phosphate or an oligophosphate at any hydroxyl group on the ribose or deoxyribose.

Genes annotated directly: enables, IEA (67):
- dmc1 (RecA family recombinase DMC1)
- SPOM_SPBC887.12 (P-type ATPase)
- rad51 (RecA family recombinase RAD51)
- prs1 (proline--tRNA (Pro) ligase Prs1)
- rar1 (methionine--tRNA (Met) ligase Rar1)
- dnf1 (P-type ATPase)
- drs1 (aspartate--tRNA (Asp) ligase Drs1)
- vrs2 (valine--tRNA (Val) ligase Vrs2/Vas2)
- gua1 (IMP dehydrogenase Gua1)
- dnf2 (phospholipid-transporting ATPase)
- neo1 (flippase Neo1)
- SPOM_SPAC4G8.09 (leucine--tRNA (Leu) ligase)
- ccc2 (Cu(2+) transporting ATPase Ccc2)
- cdc6 (DNA-directed DNA polymerase delta Cdc6)
- SPOM_SPCC1672.11C (P-type ATPase P5 type)
- slm5 (asparagine--tRNA (Asn) ligase Slm5)
- ala1 (alanine--tRNA (Ala) ligase Ala1)
- irs1 (isoleucine--tRNA(Ile) ligase Irs1)
- srs1 (serine--tRNA (Ser) ligase Srs1)
- rqh1 (RecQ type DNA helicase Rqh1)
- msf1 (phenylalanyl-tRNA synthetase)
- pma1 (P3-type proton ATPase Pma1)
- rpb4 (DNA-directed RNA polymerase II subunit Rpb4)
- dia4 (serine--tRNA (Ser) ligase)
- SPOM_SPBC24C6.03 (proline--tRNA (Pro) ligase)
- qrs1 (glutaminyl--tRNA(Gln) ligase Qrs1)
- SPOM_SPAC29E6.06C (cysteine--tRNA(Cys) ligase Crs1)
- mrs1 (arginine--tRNA (Arg) ligase Rrs1/Mrs1)
- wrs1 (tryptophan-tRNA ligase Wrs1)
- grs1 (glycine--tRNA (Gly) ligase Grs1)
- lrs1 (leucine--tRNA (Leu) ligase Lrs1)
- cta5 (Ca(2+)/Mn(2+)-transporting P-type ATPase P5 type Cta5)
- nrs1 (asparagine--tRNA (Asn) ligase Nrs1)
- SPOM_SPBC12C2.04 (NAD-binding dehydrogenase family protein)
- cdc20 (DNA polymerase epsilon catalytic subunit Cdc20)
- pol1 (DNA-directed DNA polymerase alpha catalytic subunit POL1)
- msk1 (lysine--tRNA (Lys) ligase)
- mse1 (glutamyl--tRNA (Glu) ligase Mse1)
- cta4 (P-type calcium transport ATPase Cta4)
- SPOM_SPAC24C9.09 (threonine--tRNA (Thr) ligase)
- SPOM_SPAC26H5.09C (gfo/idh/mocA family oxidoreductase)
- ism1 (isoleucine--tRNA (Ile) ligase)
- dar2 (aspartate--tRNA (Asp) ligase)
- cta3 (P-type calcium transport ATPase Cta3)
- dhd1 (dihydrodiol dehydrogenase)
- pma2 (P3-type proton ATPase Pma2)
- pmr1 (P-type calcium transport ATPase Pmr1)
- yrs1 (tyrosine--tRNA (Tyr) ligase Yrs1)
- til1 (tRNA(Ile)-lysidine synthetase family protein)
- ade2 (adenylosuccinate synthetase Ade2)
- rpc17 (DNA-directed RNA polymerase III subunit Rpc17)
- SPOM_SPACUNK4.17 (NAD-binding dehydrogenase family protein)
- msm1 (methionine--tRNA (Met) ligase)
- krs1 (lysine--tRNA (Lys) ligase Krs1)
- msw1 (tryptophan--tRNA (Trp) ligase Msw1)
- trs1 (threonine--tRNA (Thr) ligase Trs1)
- vrs1 (valine--tRNA (Val) ligase Vrs1/Vas1)
- gus1 (glutamate-tRNA ligase)
- SPOM_SPCC576.06C (tyrosine--tRNA (Tyr) ligase)
- rev3 (DNA polymerase zeta catalytic subunit Rev3)
- rrp6 (exosome 3'-5' exoribonuclease subunit Rrp6)
- SPOM_SPAC4F10.16C (P-type ATPase)
- frs1 (phenylalanine--tRNA (Phe) ligase beta subunit Frs1)
- pmc1 (P2 type calcium transporting P-type ATPase Pmc1)
- frs2 (phenylalanine--tRNA (Phe) ligase alpha subunit Frs2)
- pol5 (DNA-directed DNA polymerase Pol5)
- SPOM_SPBC115.03 (gfo/idh/mocA family oxidoreductase)

Identifier: GO:0000166
Parent terms: is a nucleoside phosphate binding; is a heterocyclic compound binding
Child terms with annotated genes: purine nucleotide binding (559); pyrimidine nucleotide binding (3); cyclic nucleotide binding (1); ribonucleotide binding (540); flavin adenine dinucleotide binding (40)
